# Abnormality of the vertebral column

Organism: Homo sapiens
Source: Human Phenotype Ontology gene annotations
Further genes annotated only to more specific terms: 1614

Any abnormality of the vertebral column.

Genes with this phenotype in their diseases (32):
- AHDC1 (AT-hook DNA binding motif containing 1): AHDC1-related intellectual disability-obstructive sleep apnea-mild dysmorphism syndrome (ORPHA:412069, frequent)
- ARSL (arylsulfatase L): X-linked chondrodysplasia punctata 1 (OMIM:302950); Brachytelephalangic chondrodysplasia punctata (ORPHA:79345, frequent)
- COL2A1 (collagen type II alpha 1 chain): Spondylometaphyseal dysplasia, Schmidt type (ORPHA:93316, very frequent)
- COLEC11 (collectin subfamily member 11): 3MC syndrome 2 (OMIM:265050)
- CPLX1 (complexin 1): Wolf-Hirschhorn syndrome (ORPHA:280, frequent)
- CTBP1 (C-terminal binding protein 1): Wolf-Hirschhorn syndrome (ORPHA:280, frequent)
- CTSA (cathepsin A): Galactosialidosis (ORPHA:351, very frequent)
- DYM (dymeclin): Dyggve-Melchior-Clausen disease (ORPHA:239, frequent)
- GDAP1 (ganglioside induced differentiation associated protein 1): Autosomal recessive Charcot-Marie-Tooth disease with hoarseness (ORPHA:101097, frequent)
- GDF3 (growth differentiation factor 3): Isolated Klippel-Feil syndrome (ORPHA:2345, very frequent)
- GDF6 (growth differentiation factor 6): Isolated Klippel-Feil syndrome (ORPHA:2345, very frequent)
- HIBCH (3-hydroxyisobutyryl-CoA hydrolase): 3-hydroxyisobutyryl-CoA hydrolase deficiency (OMIM:250620)
- HNRNPA1 (heterogeneous nuclear ribonucleoprotein A1): Inclusion body myopathy with Paget disease of bone and frontotemporal dementia (ORPHA:52430, frequent)
- HNRNPA2B1 (heterogeneous nuclear ribonucleoprotein A2/B1): Inclusion body myopathy with Paget disease of bone and frontotemporal dementia (ORPHA:52430, frequent)
- LETM1 (leucine zipper and EF-hand containing transmembrane protein 1): Wolf-Hirschhorn syndrome (ORPHA:280, frequent)
- LRP5 (LDL receptor related protein 5): autosomal dominant osteopetrosis 1 (OMIM:607634)
- MBTPS2 (membrane bound transcription factor peptidase, site 2): Ichthyosis follicularis-alopecia-photophobia syndrome (ORPHA:2273, occasional)
- MEOX1 (mesenchyme homeobox 1): Isolated Klippel-Feil syndrome (ORPHA:2345, very frequent)
- NELFA (negative elongation factor complex member A): Wolf-Hirschhorn syndrome (ORPHA:280, frequent)
- NF1 (neurofibromin 1): 17q11 microdeletion syndrome (ORPHA:97685, occasional)
- NSD2 (nuclear receptor binding SET domain protein 2): Wolf-Hirschhorn syndrome (ORPHA:280, frequent)
- PIGG (phosphatidylinositol glycan anchor biosynthesis class G (EMM blood group)): Wolf-Hirschhorn syndrome (ORPHA:280, frequent)
- POLR1B (RNA polymerase I subunit B): Treacher-Collins syndrome (ORPHA:861, occasional)
- POLR1C (RNA polymerase I and III subunit C): Treacher-Collins syndrome (ORPHA:861, occasional)
- POLR1D (RNA polymerase I and III subunit D): Treacher-Collins syndrome (ORPHA:861, occasional)
- PTCH1 (patched 1): Monosomy 9q22.3 syndrome (ORPHA:77301, very frequent)
- TCOF1 (treacle ribosome biogenesis factor 1): Treacher-Collins syndrome (ORPHA:861, occasional)
- TGFB1 (transforming growth factor beta 1): Camurati-Engelmann disease (ORPHA:1328, very frequent)
- TONSL (tonsoku like, DNA repair protein): SPONASTRIME dysplasia (ORPHA:93357, very frequent)
- TRPV4 (transient receptor potential cation channel subfamily V member 4): Spondylometaphyseal dysplasia, Kozlowski type (ORPHA:93314, very frequent)
- VCP (valosin containing protein): Inclusion body myopathy with Paget disease of bone and frontotemporal dementia (ORPHA:52430, frequent)
- ZIC3 (Zic family zinc finger 3): VACTERL association, X-linked, with or without hydrocephalus (OMIM:314390)

Genes in whose patients this phenotype was looked for and not seen (3):
- ANKH : craniometaphyseal dysplasia, autosomal dominant (OMIM:123000, 0/3)
- ERCC1 : cerebrooculofacioskeletal syndrome 4 (OMIM:610758, 0/1)
- RMRP : Metaphyseal Dysplasia without Hypotrichosis (OMIM:250460, 0/2)

Identifier: HP:0000925
Synonyms: Abnormal spine; Abnormal vertebral column; Abnormality of the spine
Parent terms: is a Abnormal axial skeleton morphology
Child terms with annotated genes: Spondylolisthesis (20); Spondylolysis (8); Spinal rigidity (57); Abnormal odontoid process morphology (34); Abnormality of the cervical spine (457); Atlantoaxial abnormality (14); Spinal canal stenosis (45); Back pain (82); Abnormal vertebral morphology (496); Abnormal sacrum morphology (176); Abnormal intervertebral disk morphology (51); Spinal instability (3); Neuropathic spinal arthropathy (13); Aplasia/Hypoplasia involving the vertebral column (75); Abnormal coccyx morphology (9); Abnormal curvature of the vertebral column (1288); Spondylitis (1); Abnormal thoracic spine morphology (112); Abnormal lumbar spine morphology (34)
